Gene set: NAN1
Species: Saccharomyces cerevisiae
Database: YeastEnrichr library PPI Hubs BioGRID 2018
Set type: interaction partners of the named gene

Genes (67):
- NAN1 (Nan1p)
- UTP18 (Utp18p)
- HHT1 (histone H3)
- PRT1 (translation initiation factor eIF3 core subunit b)
- ISW1 (chromatin-remodeling ATPase ISW1)
- IMP4 (snoRNA-binding rRNA-processing protein IMP4)
- SPB4 (ATP-dependent RNA helicase SPB4)
- NOP9 (RNA-binding RNA processing protein NOP9)
- PSG1 (Psg1p)
- RPC82 (DNA-directed RNA polymerase III subunit C82)
- UTP20 (Utp20p)
- RRP9 (ribosomal RNA-processing protein RRP9)
- UTP10 (snoRNA-binding rRNA-processing protein UTP10)
- POL5 (DNA-directed DNA polymerase)
- IMP3 (snoRNA-binding rRNA-processing protein IMP3)
- MRD1 (RNA-binding ribosome biosynthesis protein MRD1)
- UTP8 (Utp8p)
- SBP1 (Sbp1p)
- ASC1 (40S ribosomal protein RACK1 ASC1)
- MPP10 (rRNA-processing protein MPP10)
- PWP1 (rRNA-processing protein PWP1)
- NOC4 (ribosome biosynthesis protein NOC4)
- FAF1 (Faf1p)
- NOP1 (rRNA methyltransferase NOP1)
- PRP4 (U4/U6-U5 snRNP complex subunit PRP4)
- YTA7 (chromatin segregase YTA7)
- UTP5 (Utp5p)
- SSB1 (Hsp70 family ATPase SSB1)
- RRP5 (Rrp5p)
- CSE4 (centromeric DNA-binding histone H3-like protein CSE4)
- GND2 (phosphogluconate dehydrogenase (decarboxylating) GND2)
- UTP7 (Utp7p)
- CRM1 (exportin CRM1)
- DHH1 (DExD/H-box ATP-dependent RNA helicase DHH1)
- TOM1 (E3 ubiquitin-protein ligase TOM1)
- NET1 (Net1p)
- NOP58 (RNA-processing protein NOP58)
- SSB2 (Hsp70 family ATPase SSB2)
- SAP1 (putative AAA family ATPase SAP1)
- KRR1 (ribosome biosynthesis protein KRR1)
- UBP10 (ubiquitin-specific protease UBP10)
- GND1 (phosphogluconate dehydrogenase (decarboxylating) GND1)
- HHT2 (histone H3)
- HTA2 (histone H2A)
- NOP19 (Nop19p)
- UTP15 (snoRNA-binding rRNA-processing protein UTP15)
- UTP9 (Utp9p)
- PUF3 (mRNA-binding protein PUF3)
- DDR48 (DNA damage-responsive protein 48)
- BMS1 (GTPase BMS1)
- BUL2 (ubiquitin-ubiquitin ligase BUL2)
- MAK21 (RNA-binding ribosome biosynthesis protein MAK21)
- HEK2 (Hek2p)
- VAM6 (Vam6p)
- UTP4 (small subunit rRNA maturation protein UTP4)
- NOP14 (snoRNA-binding rRNA-processing protein NOP14)
- UBP3 (mRNA-binding ubiquitin-specific protease UBP3)
- UTP6 (snoRNA-binding rRNA-processing protein UTP6)
- BUD21 (Bud21p)
- UTP22 (rRNA-processing protein UTP22)
- RVB1 (RuvB family ATP-dependent DNA helicase pontin)
- PRP11 (spliceosome assembly protein PRP11)
- RRP7 (Rrp7p)
- SUP35 (translation termination factor GTPase eRF3)
- PWP2 (snoRNA-binding rRNA-processing protein PWP2)
- MMS22 (Mms22p)
- PNO1 (Pno1p)
